# 15-hydroxyicosatetraenoate dehydrogenase activity

Organism: Gallus gallus
Source: Gene Ontology annotations
Aspect: molecular function
Evidence codes: IEA electronic annotation

Catalysis of the reaction: NAD(P)+ + (15S)-15-hydroxy-5,8,11-cis-13-trans-icosatetraenoate = NAD(P)H + H+ + 15-oxo-5,8,11-cis-13-trans-icosatetraenoate.

Genes annotated directly (1):
- HPGD (hydroxyprostaglandin dehydrogenase 15-(NAD)): enables, IEA

Identifier: GO:0047034
Parent terms: is a oxidoreductase activity, acting on the CH-OH group of donors, NAD or NADP as acceptor
